Organism: Homo sapiens
Source: PanglaoDB
Organ: Pancreas
Germ layer: Endoderm

Canonical markers (50):
- ADCYAP1 (adenylate cyclase activating polypeptide 1)
- BMP5 (bone morphogenetic protein 5)
- CASR (calcium sensing receptor)
- CD40 (CD40 molecule)
- DLK1 (delta like non-canonical Notch ligand 1)
- EDARADD (EDAR associated via death domain)
- EFNA5 (ephrin A5)
- EZH1 (enhancer of zeste 1 polycomb repressive complex 2 subunit)
- FFAR2 (free fatty acid receptor 2)
- FXYD2 (FXYD domain containing ion transport regulator 2)
- G6PC2 (glucose-6-phosphatase catalytic subunit 2)
- GCGR (glucagon receptor)
- GJD2 (gap junction protein delta 2)
- HAMP (hepcidin antimicrobial peptide)
- HOPX (HOP homeobox)
- IAPP (islet amyloid polypeptide)
- IGF2 (insulin like growth factor 2)
- INS (insulin)
- ISL1 (ISL LIM homeobox 1)
- JPH3 (junctophilin 3)
- LMX1A (LIM homeobox transcription factor 1 alpha)
- MAFA (MAF bZIP transcription factor A)
- MAFB (MAF bZIP transcription factor B)
- MEG3 (maternally expressed 3)
- NEUROD1 (neuronal differentiation 1)
- NKX2-2 (NK2 homeobox 2)
- NKX6-1 (NK6 homeobox 1)
- NKX6-2 (NK6 homeobox 2)
- NPTX2 (neuronal pentraxin 2)
- NTRK1 (neurotrophic receptor tyrosine kinase 1)
- PAX4 (paired box 4)
- PAX6 (paired box 6)
- PCSK1 (proprotein convertase subtilisin/kexin type 1)
- PCSK2 (proprotein convertase subtilisin/kexin type 2)
- PDX1 (pancreatic and duodenal homeobox 1)
- PFKFB2 (6-phosphofructo-2-kinase/fructose-2,6-biphosphatase 2)
- PIR (pirin)
- RGS16 (regulator of G protein signaling 16)
- RIMS1 (regulating synaptic membrane exocytosis 1)
- SCGB2A1 (secretoglobin family 2A member 1)
- SCGN (secretagogin, EF-hand calcium binding protein)
- SH3GL2 (SH3 domain containing GRB2 like 2, endophilin A1)
- SIX2 (SIX homeobox 2)
- SIX3 (SIX homeobox 3)
- SLC2A2 (solute carrier family 2 member 2)
- SLC30A8 (solute carrier family 30 member 8)
- SMAD9 (SMAD family member 9)
- STXBP5 (syntaxin binding protein 5)
- SYT13 (synaptotagmin 13)
- TGFBR3 (transforming growth factor beta receptor 3)

Other markers (1):
NPY

Cell type: Beta cells
